# Tapering pointed ends of distal finger phalanges

Organism: Homo sapiens
Source: Human Phenotype Ontology gene annotations

A reduction in diameter of the distal phalanx of finger towards the distal end such that the tip of the phalanx comes to a point (this feature can be observed on radiograms).

Genes with this phenotype in their diseases (1):
- CTSC (cathepsin C): Haim-Munk syndrome (OMIM:245010)

Identifier: HP:0006224
Parent terms: is a Tapered distal phalanges of finger
